Compound: Riboflavin monophosphate
Species: Homo sapiens
Database: DSigDB
Evidence: PubChem bioassay activity

Targets (3):
- GNAI1 (G protein subunit alpha i1)
- RGS12 (regulator of G protein signaling 12)
- USP1 (ubiquitin specific peptidase 1): Potency 31.6228 uM
